regulation of peptidyl-tyrosine phosphorylation (GO:0050730)
Homo sapiens, miEAA, GO Annotations indirect mature

microRNAs (302):
hsa-let-7a-2-3p, hsa-let-7a-5p, hsa-let-7b-5p, hsa-let-7d-5p, hsa-let-7g-3p, hsa-miR-1-3p, hsa-miR-1-5p, hsa-miR-101-3p, hsa-miR-106a-5p, hsa-miR-106b-5p, hsa-miR-10b-3p, hsa-miR-1208, hsa-miR-122-5p, hsa-miR-1227-3p, hsa-miR-1229-5p, hsa-miR-1238-3p, hsa-miR-124-3p, hsa-miR-1247-3p, hsa-miR-125a-3p, hsa-miR-125a-5p, hsa-miR-125b-1-3p, hsa-miR-125b-5p, hsa-miR-1260a, hsa-miR-1260b, hsa-miR-1276,
hsa-miR-128-3p, hsa-miR-1283, hsa-miR-130a-3p, hsa-miR-130b-3p, hsa-miR-130b-5p, hsa-miR-132-3p, hsa-miR-133a-3p, hsa-miR-133a-5p, hsa-miR-133b, hsa-miR-1343-5p, hsa-miR-135a-5p, hsa-miR-137-3p, hsa-miR-141-3p, hsa-miR-144-3p, hsa-miR-145-5p, hsa-miR-146a-5p, hsa-miR-146b-5p, hsa-miR-148a-3p, hsa-miR-148b-3p, hsa-miR-155-5p, hsa-miR-15a-5p, hsa-miR-15b-5p, hsa-miR-16-5p, hsa-miR-17-5p, hsa-miR-185-5p,
hsa-miR-187-5p, hsa-miR-188-3p, hsa-miR-190a-3p, hsa-miR-1913, hsa-miR-192-5p, hsa-miR-193b-3p, hsa-miR-195-5p, hsa-miR-196a-5p, hsa-miR-197-5p, hsa-miR-200a-3p, hsa-miR-200c-3p, hsa-miR-203a-3p, hsa-miR-203a-5p, hsa-miR-20a-5p, hsa-miR-20b-5p, hsa-miR-21-5p, hsa-miR-215-5p, hsa-miR-218-5p, hsa-miR-219a-5p, hsa-miR-219b-3p, hsa-miR-221-3p, hsa-miR-221-5p, hsa-miR-222-3p, hsa-miR-222-5p, hsa-miR-224-3p,
hsa-miR-2392, hsa-miR-23a-3p, hsa-miR-26b-5p, hsa-miR-27a-3p, hsa-miR-27a-5p, hsa-miR-27b-3p, hsa-miR-2861, hsa-miR-297, hsa-miR-298, hsa-miR-29b-3p, hsa-miR-301a-3p, hsa-miR-301b-3p, hsa-miR-302a-5p, hsa-miR-302b-3p, hsa-miR-302b-5p, hsa-miR-302d-5p, hsa-miR-302f, hsa-miR-30a-5p, hsa-miR-30c-1-3p, hsa-miR-30c-2-3p, hsa-miR-3120-3p, hsa-miR-3123, hsa-miR-3132, hsa-miR-3150a-3p, hsa-miR-3153,
hsa-miR-3156-3p, hsa-miR-3160-3p, hsa-miR-3169, hsa-miR-3175, hsa-miR-3189-5p, hsa-miR-324-3p, hsa-miR-328-3p, hsa-miR-331-3p, hsa-miR-335-5p, hsa-miR-34a-5p, hsa-miR-34c-3p, hsa-miR-3606-5p, hsa-miR-3620-3p, hsa-miR-3622b-5p, hsa-miR-3646, hsa-miR-3662, hsa-miR-3664-3p, hsa-miR-3666, hsa-miR-3672, hsa-miR-3680-5p, hsa-miR-3686, hsa-miR-3688-3p, hsa-miR-3689d, hsa-miR-3714, hsa-miR-382-5p,
hsa-miR-3908, hsa-miR-3924, hsa-miR-3934-3p, hsa-miR-409-3p, hsa-miR-423-3p, hsa-miR-424-3p, hsa-miR-424-5p, hsa-miR-4252, hsa-miR-4267, hsa-miR-4268, hsa-miR-4295, hsa-miR-4306, hsa-miR-431-5p, hsa-miR-4311, hsa-miR-4330, hsa-miR-4433a-3p, hsa-miR-4477a, hsa-miR-4484, hsa-miR-4487, hsa-miR-4495, hsa-miR-454-3p, hsa-miR-455-3p, hsa-miR-4644, hsa-miR-4667-5p, hsa-miR-4668-5p,
hsa-miR-4695-5p, hsa-miR-4698, hsa-miR-4700-5p, hsa-miR-4709-3p, hsa-miR-4719, hsa-miR-4753-3p, hsa-miR-4758-3p, hsa-miR-4760-5p, hsa-miR-4768-3p, hsa-miR-4768-5p, hsa-miR-4775, hsa-miR-4786-5p, hsa-miR-4790-3p, hsa-miR-4793-3p, hsa-miR-4794, hsa-miR-4798-3p, hsa-miR-484, hsa-miR-490-3p, hsa-miR-490-5p, hsa-miR-491-5p, hsa-miR-495-3p, hsa-miR-497-5p, hsa-miR-500a-3p, hsa-miR-500a-5p, hsa-miR-5011-5p,
hsa-miR-504-3p, hsa-miR-506-5p, hsa-miR-508-5p, hsa-miR-5093, hsa-miR-512-3p, hsa-miR-514a-3p, hsa-miR-514b-3p, hsa-miR-5186, hsa-miR-519a-3p, hsa-miR-519b-3p, hsa-miR-519c-3p, hsa-miR-519d-3p, hsa-miR-520b-3p, hsa-miR-520c-3p, hsa-miR-520e-3p, hsa-miR-520g-3p, hsa-miR-520h, hsa-miR-522-3p, hsa-miR-526b-3p, hsa-miR-532-3p, hsa-miR-541-3p, hsa-miR-542-5p, hsa-miR-545-3p, hsa-miR-545-5p, hsa-miR-548a-3p,
hsa-miR-548ad-3p, hsa-miR-548aj-5p, hsa-miR-548an, hsa-miR-548ar-3p, hsa-miR-548az-3p, hsa-miR-548c-3p, hsa-miR-548e-3p, hsa-miR-548f-3p, hsa-miR-548f-5p, hsa-miR-548g-5p, hsa-miR-548x-5p, hsa-miR-550b-2-5p, hsa-miR-551b-5p, hsa-miR-558, hsa-miR-5580-3p, hsa-miR-5582-3p, hsa-miR-5584-5p, hsa-miR-567, hsa-miR-5680, hsa-miR-5688, hsa-miR-5696, hsa-miR-5699-5p, hsa-miR-574-3p, hsa-miR-577, hsa-miR-579-3p,
hsa-miR-583, hsa-miR-584-5p, hsa-miR-590-3p, hsa-miR-6073, hsa-miR-6134, hsa-miR-615-3p, hsa-miR-619-3p, hsa-miR-637, hsa-miR-6499-3p, hsa-miR-6502-3p, hsa-miR-6504-3p, hsa-miR-6512-3p, hsa-miR-6516-5p, hsa-miR-654-5p, hsa-miR-664a-5p, hsa-miR-664b-3p, hsa-miR-665, hsa-miR-670-3p, hsa-miR-6720-5p, hsa-miR-6731-5p, hsa-miR-6733-5p, hsa-miR-6736-3p, hsa-miR-6739-5p, hsa-miR-6755-3p, hsa-miR-6757-3p,
hsa-miR-6760-3p, hsa-miR-6763-5p, hsa-miR-6768-3p, hsa-miR-6769a-5p, hsa-miR-6769b-5p, hsa-miR-6780a-3p, hsa-miR-6788-5p, hsa-miR-6799-5p, hsa-miR-6808-5p, hsa-miR-6809-3p, hsa-miR-6817-3p, hsa-miR-6825-5p, hsa-miR-6833-3p, hsa-miR-6838-5p, hsa-miR-6840-3p, hsa-miR-6849-3p, hsa-miR-6851-5p, hsa-miR-6864-3p, hsa-miR-6868-5p, hsa-miR-6871-5p, hsa-miR-6873-3p, hsa-miR-6878-5p, hsa-miR-6880-5p, hsa-miR-6881-3p, hsa-miR-6882-3p,
hsa-miR-6893-5p, hsa-miR-7-1-3p, hsa-miR-7-2-3p, hsa-miR-7-5p, hsa-miR-7110-3p, hsa-miR-7111-3p, hsa-miR-7155-5p, hsa-miR-766-3p, hsa-miR-7703, hsa-miR-7847-3p, hsa-miR-7851-3p, hsa-miR-7977, hsa-miR-8061, hsa-miR-8073, hsa-miR-8085, hsa-miR-8089, hsa-miR-873-5p, hsa-miR-875-5p, hsa-miR-892c-5p, hsa-miR-9-5p, hsa-miR-92a-2-5p, hsa-miR-92a-3p, hsa-miR-93-3p, hsa-miR-93-5p, hsa-miR-939-5p,
hsa-miR-940, hsa-miR-944
